GO term: 2-oxoadipate dehydrogenase activity
Species: Drosophila melanogaster
Database: Gene Ontology annotations
Description: Catalysis of the reaction: 2-oxoadipate + H+ + N(6)-[(R)-lipoyl]-L-lysyl-[dihydrolipoyllysine-residue succinyltransferase] = CO2 + N(6)-[(R)-S(8)-glutaryldihydrolipoyl]-L-lysyl-[dihydrolipoyllysine-residue succinyltransferase].
Identifier: GO:0160166
Parent terms: is a oxidoreductase activity, acting on the aldehyde or oxo group of donors, disulfide as acceptor
Aspect: molecular function
Evidence codes: IEA electronic annotation; ISS sequence or structural similarity

Genes annotated directly (1):
- CG1544 (uncharacterized protein): enables, ISS; IEA
